Organism: Rattus norvegicus
Source: Rat Genome Database Pathway Ontology annotations
Evidence codes: ISO sequence orthology

Genes annotated directly (4):
- Ldlr (low density lipoprotein receptor): ISO PMID:12969990
- Alox15 (arachidonate 15-lipoxygenase): ISO PMID:18206890
- Mmp1 (matrix metallopeptidase 1): ISO PMID:15662225
- Lmna (lamin A/C): ISO PMID:15205220

Pathway: atherosclerosis pathway
A pathway leading to the thickening of medium and large arteries. While lipoprotein related pathways are of interest, monogenic conditions such as those linked to mutations in the laminin gene may also provide clues regarding atherosclerosis pathways.
Identifier: PW:0000518
Parent terms: is a arterial occlusive disease pathway
